# congenital disorder of glycosylation

Organism: Homo sapiens
Source: GenCC gene-disease validity submissions

Genes (20):
- CHST11 (carbohydrate sulfotransferase 11): limited (autosomal recessive, ClinGen) PMID:10781601 PMID:16079159
- MAN2B2 (mannosidase alpha class 2B member 2): moderate (autosomal recessive, PanelApp Australia) PMID:31775018 PMID:35637269
- GALNT2 (polypeptide N-acetylgalactosaminyltransferase 2): strong (autosomal recessive, PanelApp Australia) PMID:32293671
- VMA21 (vacuolar ATPase assembly factor VMA21): limited (x-linked, ClinGen) PMID:32145091
- STX5 (syntaxin 5): moderate (autosomal recessive, PanelApp Australia) PMID:34711829
- PIGF (phosphatidylinositol glycan anchor biosynthesis class F): limited (autosomal recessive, ClinGen) PMID:8463218 PMID:10781593
- ALG10 (ALG10 alpha-1,2-glucosyltransferase): limited (autosomal recessive, ClinGen) PMID:9597543 PMID:33798445; limited (autosomal recessive, PanelApp Australia) PMID:33798445
- PIGW (phosphatidylinositol glycan anchor biosynthesis class W): limited (autosomal recessive, ClinGen) PMID:24367057 PMID:27626616
- STT3B (STT3 oligosaccharyltransferase complex catalytic subunit B): limited (autosomal recessive, ClinGen) PMID:23842455 PMID:32253875
- UGGT1 (UDP-glucose glycoprotein glucosyltransferase 1): moderate (autosomal recessive, G2P) PMID:40267907
- GFUS (GDP-L-fucose synthase): limited (autosomal recessive, ClinGen) PMID:12186857 PMID:34468083
- PIGM (phosphatidylinositol glycan anchor biosynthesis class M): limited (autosomal recessive, ClinGen) PMID:11226175 PMID:16767100
- COG3 (component of oligomeric golgi complex 3): limited (autosomal recessive, ClinGen) PMID:15728195 PMID:16420527
- SSR3 (signal sequence receptor subunit 3): moderate (autosomal recessive, PanelApp Australia) PMID:30945312
- FAM20B (FAM20B glycosaminoglycan xylosylkinase): limited (autosomal recessive, ClinGen) PMID:19473117 PMID:21901110
- ALG14 (ALG14 UDP-N-acetylglucosaminyltransferase subunit): limited (autosomal recessive, ClinGen) PMID:16100110 PMID:23404334; strong (autosomal recessive, PanelApp Australia) PMID:23404334 PMID:28733338
- PIGC (phosphatidylinositol glycan anchor biosynthesis class C): limited (autosomal recessive, ClinGen) PMID:8806613 PMID:27694521
- MAN2A2 (mannosidase alpha class 2A member 2): limited (autosomal recessive, PanelApp Australia) PMID:36357165; limited (autosomal recessive, ClinGen) PMID:8524845 PMID:16754854
- POFUT1 (protein O-fucosyltransferase 1): limited (autosomal recessive, ClinGen) PMID:12697902 PMID:19161597
- OSTC (oligosaccharyltransferase complex non-catalytic subunit): limited (autosomal recessive, PanelApp Australia) PMID:32267060

Identifier: MONDO:0015286
